Gene set: autophagy
Species: Homo sapiens
Database: Harmonizome dataset Phosphosite Textmining Biological Term Annotations
Description: The process in which cells digest parts of their own cytoplasm; allows for both recycling of macromolecular constituents under conditions of cellular stress and remodeling the intracellular structure for cell differentiation. (Gene Ontology, GO_0006914)
Set type: biological term
Association: protein-biological term associations by occurrence of biological term in abstracts of publications describing phosphosite on protein
Measurement: association by text-mining

Genes (82):
- ACACA (acetyl-CoA carboxylase alpha)
- AKT1 (AKT serine/threonine kinase 1)
- AMBRA1 (autophagy and beclin 1 regulator 1)
- ANXA7 (annexin A7)
- ATG13 (autophagy related 13)
- ATG5 (autophagy related 5)
- BCL2 (BCL2 apoptosis regulator)
- BCL2L11 (BCL2 like 11)
- BECN1 (beclin 1)
- BNIP3 (BCL2 interacting protein 3)
- BRCA1 (BRCA1 DNA repair associated)
- CDK1 (cyclin dependent kinase 1)
- CDKN1B (cyclin dependent kinase inhibitor 1B)
- DAP (death associated protein)
- DAPK1 (death associated protein kinase 1)
- DEPTOR (DEP domain containing MTOR interacting protein)
- DNM1L (dynamin 1L)
- EEF2K (eukaryotic elongation factor 2 kinase)
- EGFR (epidermal growth factor receptor)
- EIF2S1 (eukaryotic translation initiation factor 2 subunit alpha)
- EIF4EBP1 (eukaryotic translation initiation factor 4E binding protein 1)
- FOXO3 (forkhead box O3)
- GSK3B (glycogen synthase kinase 3 beta)
- H2AX (H2A.X variant histone)
- HDAC4 (histone deacetylase 4)
- HSPB6 (heat shock protein family B (small) member 6)
- HTT (huntingtin)
- INSR (insulin receptor)
- IRF3 (interferon regulatory factor 3)
- IRS1 (insulin receptor substrate 1)
- ITPR1 (inositol 1,4,5-trisphosphate receptor type 1)
- JUN (Jun proto-oncogene, AP-1 transcription factor subunit)
- KAT5 (lysine acetyltransferase 5)
- LGALS3 (galectin 3)
- LPIN1 (lipin 1)
- MAP1LC3A (microtubule associated protein 1 light chain 3 alpha)
- MAP1LC3B (microtubule associated protein 1 light chain 3 beta)
- MAP2K1 (mitogen-activated protein kinase kinase 1)
- MAPK1 (mitogen-activated protein kinase 1)
- MAPK14 (mitogen-activated protein kinase 14)
- MAPK3 (mitogen-activated protein kinase 3)
- MAPK8 (mitogen-activated protein kinase 8)
- MAPT (microtubule associated protein tau)
- MTOR (mechanistic target of rapamycin kinase)
- NFKB1 (nuclear factor kappa B subunit 1)
- NFKB2 (nuclear factor kappa B subunit 2)
- NFKBIA (NFKB inhibitor alpha)
- OPTN (optineurin)
- PDPK1 (3-phosphoinositide dependent protein kinase 1)
- PEA15 (proliferation and apoptosis adaptor protein 15)
- PIK3C3 (phosphatidylinositol 3-kinase catalytic subunit type 3)
- PIK3R1 (phosphoinositide-3-kinase regulatory subunit 1)
- PIK3R2 (phosphoinositide-3-kinase regulatory subunit 2)
- PRKAA1 (protein kinase AMP-activated catalytic subunit alpha 1)
- PRKAA2 (protein kinase AMP-activated catalytic subunit alpha 2)
- PRKAB1 (protein kinase AMP-activated non-catalytic subunit beta 1)
- PRKN (parkin RBR E3 ubiquitin protein ligase)
- PTK2 (protein tyrosine kinase 2)
- RAF1 (Raf-1 proto-oncogene, serine/threonine kinase)
- RAG1 (recombination activating 1)
- RB1 (RB transcriptional corepressor 1)
- RELA (RELA proto-oncogene, NF-kB subunit)
- RGS19 (regulator of G protein signaling 19)
- RHOT1 (ras homolog family member T1)
- RHOT2 (ras homolog family member T2)
- RPS6 (ribosomal protein S6)
- RPS6KB1 (ribosomal protein S6 kinase B1)
- RPTOR (regulatory associated protein of MTOR complex 1)
- SDCBP (syndecan binding protein)
- SH3GLB1 (SH3 domain containing GRB2 like, endophilin B1)
- SIK2 (salt inducible kinase 2)
- SNCA (synuclein alpha)
- SNX18 (sorting nexin 18)
- SQSTM1 (sequestosome 1)
- SRC (SRC proto-oncogene, non-receptor tyrosine kinase)
- STAT3 (signal transducer and activator of transcription 3)
- TARDBP (TAR DNA binding protein)
- TFEB (transcription factor EB)
- TP53 (tumor protein p53)
- TSC1 (TSC complex subunit 1)
- ULK1 (unc-51 like autophagy activating kinase 1)
- XBP1 (X-box binding protein 1)
